Organism: Homo sapiens
Source: Enrichr library Jensen DISEASES
Set type: genes associated with a disease
Resource: http://diseases.jensenlab.org/

Genes (13):
CLU CRP VEGFA FCF1 CD34 CSF3 SENCR KANTR BSX KDR PROM1 CXCR4 NOS3

Gene list: Limb ischemia
